Organism: Homo sapiens
Source: miEAA, miRPathDB GO Biological process mature

microRNAs (15):
hsa-miR-124-3p, hsa-miR-1246, hsa-miR-133b, hsa-miR-145-5p, hsa-miR-181a-5p, hsa-miR-199a-5p, hsa-miR-200c-3p, hsa-miR-203a-3p, hsa-miR-205-5p, hsa-miR-21-5p, hsa-miR-214-3p, hsa-miR-29b-3p, hsa-miR-34a-3p, hsa-miR-376c-3p, hsa-miR-6740-5p

microRNA set: chondrocyte differentiation
